translation elongation factor binding
Aspergillus nidulans FGSC A4, Gene Ontology annotations

Binding to a translation elongation factor, any polypeptide factor involved in the peptide elongation in ribosome-mediated translation.

Identifier: GO:0061770
Parent terms: is a protein binding
Aspect: molecular function
Evidence codes: IBA biological aspect of ancestor; IEA electronic annotation

Genes annotated directly (2):
- zpr1 (zinc finger-containing protein ZPR1): enables, IBA
- ANIA_09409 (protein HGH1): enables, IEA
